Organism: Mus musculus
Source: MSigDB 2026.2.Mm, GO biological process

Members (8):
- Cib1 (calcium and integrin binding 1)
- Hpgds (hematopoietic prostaglandin D synthase)
- Il18 (interleukin 18)
- Prdx4 (peroxiredoxin 4)
- Ptgdr2 (prostaglandin D2 receptor 2)
- Ptgds (prostaglandin D2 synthase (brain))
- Rspo1 (R-spondin 1)
- Src (src proto-oncogene, non-receptor tyrosine kinase)

Gene list: GOBP_REGULATION_OF_GERM_CELL_PROLIFERATION
regulation of germ cell proliferation
Exact source: GO:1905936
